# mmu-miR-378a-3p

Organism: Mus musculus
Source: RegNetwork

Targets (191):
4921517D22Rik, 4930523C07Rik, 6820408C15Rik, Abl1, Aebp2, Ahcy, AI118078, AI597468, Alg9, Ankrd48, Ankrd52, Arf2, Arhgap44, Asf1b, Atp1b4, BC053749, Bcat2, Bloc1s2, Bptf, Brinp3, Cadm1, Capns1, Casq2, Ccdc167, Ccdc28a,
Ceacam20, Cela1, Celf6, Cep68, Chd5, Clasp2, Cluh, Cmss1, Cnga2, Col2a1, Cops8, Crip3, Csnk1g1, Ctr9, Cyb5r1, Cyb5rl, Dazap2, Dcaf12, Ddhd1, Dennd4a, Dhx58, Dscam, Dyrk1a, E330018D03Rik, Eci1,
Eef1a2, Efr3a, Eif4e2, Emc3, Erlec1, Exd2, Exoc1, F13b, Fancl, Fkbp14, Fkbp5, Fnta, Foxg1, Fpgs, Frmpd4, Fzd5, Fzd7, Gabra5, Glod4, Golt1a, Gpatch1, Gprc5c, Grb2, Grm3, Gzmb,
Hap1, Hes7, Hsd11b2, Hspa12a, Hyal2, Igf1r, Il13, Il15ra, Iqsec2, Isx, Itga2, Itga7, Itk, Kbtbd7, Kcna4, Kcnv1, Kctd7, Klhdc1, Klhl29, Klk4, Kpna6, Krt33b, Krt71, Ltf, Ly6h,
Mafg, Magi1, Magi2, Map1s, Mbd1, Mbd3l2, Mecp2, Mex3b, Mpp3, Ms4a15, Mtfr1l, N4bp2l1, Ncoa5, Ndst1, Ndst3, Nell1, Neurod1, Nfatc3, Nisch, Nme6, Noazfp, Npas2, Nrf1, Nudt8, Nufip2,
Nxpe4, Odc1, Papola, Pde1b, Pde7b, Pdzd2, Pef1, Phf23, Pigu, Plagl2, Plpp2, Ppia, Prcc, Prkar2a, Prr13, Psd3, R3hdm1, Rab34, Ranbp10, Rap1gap, Rbfox3, Rcl1, Rtkn, Rtn2, S100a1,
Scai, Sdc4, Serpine2, Sh2d3c, Shisa5, Skp2, Slc26a6, Slc4a8, Slc7a6, Smad2, Smoc1, Sox6, Sptlc2, Srp68, Srsf3, Sugct, Sulf1, Syt6, Tbc1d10b, Tbx20, Tceal3, Tceal6, Tesk1, Tfcp2l1, Tjp2,
Tlk2, Tll1, Trdn, Tril, Trim25, Tshr, Tssk4, Usp2, Vat1l, Vdac3, Wbp11, Wnk4, Zbtb9, Zdhhc9, Zfp260, Zkscan1
